Set: positive regulation of tumor necrosis factor superfamily cytokine production
Species: Homo sapiens
Database: Harmonizome dataset GO Biological Process Annotations 2015
Description: Any process that activates or increases the frequency, rate or extent of tumor necrosis factor superfamily cytokine production. (Gene Ontology, GO_1903557)
Link: http://amigo.geneontology.org/amigo/term/GO:1903557
Set type: biological process

Genes (46):
ADAM8, ARFGEF2, ARHGEF2, AZU1, CARD9, CCL19, CCL2, CCL3, CCR2, CD14, CD2, CD36, CD86, CLU, FADD, FCER1G, HLA-E, HSPB1, IFNG, IL12B, IL23A, ISL1, JAK2, LBP, MAVS,
NFATC4, NOD1, NOD2, PF4, PIK3R1, PYCARD, RIPK1, RIPK2, SASH3, SPON2, THBS1, TICAM1, TIRAP, TLR1, TLR2, TLR3, TLR4, TLR9, TNFRSF1A, TNFRSF8, TWIST1
